GO term: glucan exo-1,3-beta-glucosidase activity
Species: Candida albicans SC5314
Database: Gene Ontology annotations
Description: Catalysis of the successive hydrolysis of beta-D-glucose units from the non-reducing ends of (1->3)-beta-D-glucans, releasing alpha-glucose.
Identifier: GO:0004338
Parent terms: is a beta-glucosidase activity
Aspect: molecular function
Evidence codes: IBA biological aspect of ancestor; IDA direct assay; IGI genetic interaction; IMP mutant phenotype; ISS sequence or structural similarity

Genes annotated directly (6):
- EXG2 (glucan exo-1,3-beta-glucosidase): enables, IBA
- XOG1 (glucan 1,3-beta-glucosidase): enables, IGI with SGD:S000002669, SGD:S000004291 PMID:7975893; IMP PMID:9308184; IDA PMID:9013549; IDA PMID:10469155; 2 more
- ENG1 (endo-1,3(4)-beta-glucanase): enables, IDA PMID:16328626
- ACF2 (Acf2p): enables, ISS PMID:16328626
- CAALFM_C114060WA (17-beta-hydroxysteroid dehydrogenase-like protein): enables, IBA
- SPR1 (Spr1p): enables, IBA
